Organism: Homo sapiens
Source: Harmonizome dataset HuGE Navigator Gene-Phenotype Associations
Set type: phenotype
Association: gene-phenotype associations by automated GWAS curation
Measurement: genetic association by text-mining

Genes (274):
ABCB1, ABCC2, ABCG2, ABO, ABT1, ACE, AKT1, ALDH5A1, APEX1, ATM, ATR, ATRIP, ATXN1, BCL2L12, BIRC5, BLM, BMP6, BPIFA1, BPIFB1, BRAF, BRCA1, BRCA2, CAV1, CCDC170, CCL2,
CCND1, CCNE1, CCNH, CD209, CD44, CD83, CDH1, CDK7, CDKN1A, CDKN2A, CDKN2B, CHEK1, CHEK2, CHRNA3, CLPTM1L, CR2, CREB5, CTLA4, CXCL8, CYP1A1, CYP2A6, CYP2E1, CYP2F1, CYP3A4, CYP3A5,
DCDC2, DCLRE1C, DDB2, DEK, DLC1, DPAGT1, DSP, DTNBP1, E2F3, EDN1, EDNRA, EEF1E1, EFEMP2, EGF, EGFR, EME1, ERCC1, ERCC2, ERCC3, ERCC4, ERCC5, F13A1, FAS, FASLG, FEN1,
GABBR1, GCNT2, GMPR, GPLD1, GSTM1, GSTT1, GTF2H1, GTF2H3, GTF2H4, GTF2H5, HCG9, HCP5, HFE, HIVEP1, HLA-A, HLA-B, HLA-C, HLA-DPA1, HLA-DPB1, HLA-DQA1, HLA-DQB1, HLA-DRB1, HLA-E, HLA-F, HLA-G,
HNF4A, HP, HSPA1B, HUS1, ID4, IFNG, IL10, IL12A, IL16, IL18, IL1A, IL1B, IL1RN, IL2, IL23R, IL27, IL6, ITGA9, KIAA0319, KIF13A, KIR2DL1, KIR2DL2, KIR2DL3, KIR2DL4, KIR2DL5A,
KIR2DL5B, KIR2DP1, KIR2DS1, KIR2DS2, KIR2DS3, KIR2DS4, KIR2DS5, KIR3DL1, KIR3DL2, KIR3DL3, KIR3DP1, KIR3DS1, KRR1, LAPTM4B, LIG1, LIG3, LIG4, LTF, LY86, MAP2K4, MAPK3, MAPKAPK2, MBD4, MBL2, MDC1,
MDM2, MECOM, MGMT, MIR146A, MIR196A2, MIR608, MLH1, MMP1, MMP12, MMP13, MMP2, MMP3, MMP7, MMP9, MNAT1, MPG, MPO, MRE11, MSH2, MSH3, MSH6, MT-TC, MT-TD, MT-TL2, MT-TR,
MT-TS1, MT-TT, MTHFR, MUTYH, MYLIP, NAA80, NAT2, NBN, NEDD9, NEIL1, NEIL2, NFKB1, NOL7, NQO1, NR1I2, NR1I3, NR4A2, NUP153, OGG1, OR2H1, PARP1, PCNA, PIGR, PIK3CA, PMS2,
PNKP, POLB, POLD1, POLE, PRKDC, PRL, PTEN, PTGS2, RAD1, RAD17, RAD23B, RAD50, RAD51, RAD51B, RAD51C, RAD51D, RAD52, RAD54B, RAD54L, RAD9A, RANBP9, RASA1, RFC1, RFC2, RFC3,
RFC4, RFC5, RIGI, RNR2, RPA1, RPA2, RPA3, RREB1, RXRA, SH2D3A, SLCO1B3, SMUG1, SOD2, SPA17, SPP1, SSR1, TAP1, TDG, TDP2, TERT, TFAP2A, TGFB1, TLR10, TLR2, TLR3,
TLR4, TLR9, TNF, TNFRSF19, TP53, TP53BP1, TP73, TPMT, TRIM38, TXNDC5, UGT1A, UNG, VDR, VEGFA, WNT3, XAB2, XPC, XRCC1, XRCC2, XRCC3, XRCC4, XRCC5, XRCC6, ZBTB42

Gene list: Nasopharyngeal Neoplasms
